GOBP_MUSCLE_CELL_DIFFERENTIATION
Mus musculus, MSigDB 2026.2.Mm, GO biological process

muscle cell differentiation

Exact source: GO:0042692

Members (543):
3425401B19Rik, 5430402P08Rik, Abcb1a, Abcc2, Abcg2, Acadm, Acta1, Actc1, Actg1, Actn1, Actn2, Actn3, Actn4, Acvr1, Adamts15, Adamts5, Adgrb1, Adgrb3, Adm, Adprhl1, Adra1a, Adra1b, Adrb1, Afg3l2, Agt,
Agtr2, Akap1, Akap13, Akap6, Akirin2, Akt1, Alpk2, Alpk3, Ang2, Ank2, Ankrd17, Ankrd2, Ankrd23, Aplnr, Arid1a, Ark2n, Arpin, Arrb2, Arrdc2, Asb2, Asf1a, Atg5, Atg7, Atp11a, Atp2a2,
Avpr1a, AW551984, B4galnt2, Barx2, Bcl2, Bcl9, Bdnf, Bhlha15, Bhlhe41, Bin1, Bin3, Bmp10, Bmp2, Bmp4, Bmpr1a, Bnip2, C3, Cacna1s, Cacna2d2, Cacnb4, Cacybp, Calr, Camk1, Camk2d, Capn2,
Capn3, Capzb, Casp1, Casp3, Casp7, Casq1, Casq2, Cav2, Cav3, Cavin4, Cby1, Ccl8, Ccn3, Ccn4, Ccnb1, Ccnd2, Ccnt2, Cd53, Cd81, Cd9, Cdh2, Cdk1, Cdk9, Cdon, Cfd,
Cfh, Cfl2, Cflar, Chrnb1, Chuk, Cntnap1, Cntnap2, Col14a1, Col6a1, Comp, Cripto, Csf1r, Csrp1, Csrp2, Csrp3, Ctcf, Ctdp1, Cth, Ctnnb1, Cxadr, Cxcl10, Cxcl12, Cxcl9, Cyp26b1, Dag1,
Daxx, Dcaf8, Ddx39b, Dicer1, Dkk1, Dll1, Dmd, Dmpk, Dner, Dnmt1, Dock1, Dock2, Dock5, Dpf3, Dusp29, Dyrk1a, Dyrk1b, Dysf, Edn1, Ednra, Ednrb, Efemp2, Efnb2, Ehd1, Ehd2,
Ehmt1, Eif5a, Eng, Ep300, Epc1, Ereg, Ezh2, Fbxo22, Fbxo40, Fdps, Fer1l5, Fgf10, Fgf9, Fgfr2, Fhl2, Fhod3, Fkrp, Fktn, Flii, Flnc, Flt3l, Foxf1, Foxo4, Foxp1, Frs2,
Fzd7, G6pd2, G6pdx, Gata4, Gata6, Gdf15, Glmn, Gper1, Gpx1, Greb1l, Grem1, Gsk3a, Gsk3b, Hacd1, Hamp, Hamp2, Hand2, Hdac2, Hdac3, Hdac4, Hdac5, Hdac9, Hdgfl2, Hes1, Hey1,
Hey2, Hira, Hnrnpu, Homer1, Hopx, Id2, Ifrd1, Ift20, Ift88, Igf1, Igf2, Igfbp5, Igfn1, Il36g, Il4, Il4ra, Ins2, Irx3, Isl1, Itga8, Itgb1, Kat2a, Kcnj8, Kdm1a, Kdm6b,
Kel, Kit, Klf5, Klhl40, Klhl41, Kras, Krt19, Krt8, Lama1, Lama2, Lamb1, Lamb2, Lamc1, Large1, Lbx2, Ldb3, Lmna, Lmod1, Lmod2, Lmod3, Lox, Lrrc10, Maml1, Mamstr, Map2k4,
Mapk14, Mdm2, Mecp2, Med28, Mef2a, Mef2c, Megf10, Meis1, Mesp1, Met, Mfn2, Mir143, Mir145a, Mir208a, Mir208b, Mir351, Mir499, Mmp14, Mrtfa, Mrtfb, Msx1, Mtln, Mtor, Mybpc1, Mybpc2,
Mybpc3, Mybph, Myf5, Myf6, Myh10, Myh11, Myh6, Myh9, Myl2, Myl9, Mylk2, Mylk3, Mylk4, Mymk, Mymx, Myo18b, Myocd, Myod1, Myof, Myog, Myom1, Myom2, Myom3, Myorg, Myoz1,
Myoz2, Myoz3, Mypn, Naglu, Neb, Nebl, Nek5, Neo1, Neu2, Neurl2, Nfatc1, Nfatc2, Nfatc3, Nfatc4, Nid1, Ninj1, Nkx2-5, Nkx2-6, Nln, Notch1, Notch2, Notch4, Nox4, Nphs1, Npnt,
Nppa, Nr3c1, Nrap, Nrg1, Ntf3, Ntn3, Olfm2, Or10j5, P2rx2, Pak1, Parp2, Pax3, Pbrm1, Pdcd4, Pdgfb, Pdgfra, Pdgfrb, Pdlim5, Pgm5, Pi16, Pias1, Piezo1, Pin1, Pin1rt1, Pitx2,
Pld3, Plec, Plekho1, Plpp7, Pmp22, Popdc1, Popdc2, Popdc3, Ppara, Ppif, Ppp3ca, Ppp3cb, Prdm16, Prdm6, Prickle1, Prkar1a, Prkd1, Prkg1, Prok2, Prox1, Ptbp1, Ptcd2, Ptgfrn, Qki, Ramp2,
Rara, Rarb, Rb1, Rbm10, Rbm24, Rbm38, Rbm4, Rbpms2, Rcan1, Rgs2, Rgs4, Ripor2, Rora, Rpl10, Rpl10a, Rpl11, Rpl12, Rpl13, Rpl13a, Rpl14, Rpl15, Rpl17, Rpl18, Rpl18a, Rpl19,
Rpl21, Rpl23, Rpl23a, Rpl24, Rpl26, Rpl27, Rpl27a, Rpl28, Rpl29, Rpl30, Rpl31, Rpl32, Rpl34, Rpl35, Rpl35a, Rpl36, Rpl36a, Rpl37, Rpl37a, Rpl38, Rpl39, Rpl3l, Rpl4, Rpl41, Rpl5,
Rpl6, Rpl7, Rpl7a, Rpl8, Rpl9, Rplp0, Rplp1, Rplp2, Rxra, Rxrb, Ryr1, Scgb3a1, Scube1, Scube2, Scube3, Sdc1, Selenon, Sema4c, Setd3, Sgcb, Sgcd, Shh, Shox2, Sik1, Sirt1,
Sirt6, Six1, Six4, Ski, Slc25a4, Slc8a1, Slc9a1, Smad4, Smad6, Smarca2, Smarca4, Smarcd3, Smo, Smyd1, Smyd3, Sod2, Sorbs2, Sort1, Sox6, Sox9, Spag9, Speg, Spg11, Srf, Stac3,
Stim1, Supt6, Svil, Syna, Synb, Syne1, Synpo2l, Sypl2, T, Tanc1, Tarbp2, Tbx1, Tbx18, Tbx2, Tbx3, Tbx5, Tcap, Tcf23, Tgfb1, Thra, Tmem119, Tmem182, Tmem204, Tmod1, Tmod2,
Tmod3, Tmod4, Tmsb4x, Tmtc3, Tnfsf14, Tnnt1, Tnnt2, Tnnt3, Tnpo2, Tomm70a, Tpm1, Trim32, Trim63, Trim72, Trip10, Trpv1, Tsc1, Tshz3, Ttn, Uba52, Uchl1, Vangl2, Vegfa, Wdr1, Wfikkn1,
Wfikkn2, Wnt1, Wnt10b, Wnt3a, Wnt4, Wnt5b, Wnt7b, Wt1, Xbp1, Xirp1, Xk, Ybx1, Yy1, Zbed6, Zeb1, Zfp418, Zmpste24, Znhit1
